Transcription factor: SP2 (Sp2 transcription factor) (part 1 of 7)
Species: Homo sapiens
Database: UniBind robust binding sites
Method: ChIP-seq peaks with a well-placed motif match, within 1000 bases of a transcription start site; from most of the collection's experiments

Genes with a site, most supported first (17799):
UBE2J2, CCNL2, MRPL20-AS1, TPRG1L, AL513320.1, KCNAB2, NPHP4, NOL9, TAS1R1, ZBTB48, CAMTA1, ENSG00000237436, PER3, RERE, ENO1, ENO1-AS1, PGD, SRM, MTOR, MIIP, PRDM2, NECAP2, BX284668.6, ENSG00000290122, SDHB,
PADI2, PADI3, ALDH4A1, OTUD3, DDOST, LINC00339, LINC01635, ENSG00000289694, KDM1A, TEX46, HNRNPR, STPG1, NIPAL3, AL445648.1, RHCE, MACO1, CEP85, GPN2, NUDC, TENT5B, WDTC1, ENSG00000224311, FAM76A, AL020997.5, AL353622.2,
YTHDF2, EPB41, SNRNP40, ZCCHC17, AL354919.2, HDAC1, BSDC1, ENSG00000254553, ZBTB8B, RBBP4, TSLIG1, AK2, ZSCAN20, SMIM12, SFPQ, CLSPN, ADPRS, STK40, MTF1, INPP5B, UTP11, POU3F1, MIR3659HG, RRAGC, RRAGC-DT,
HEYL, HPCAL4, CTPS1, YBX1, ENSG00000285728, ZNF691, ZNF691-DT, ENSG00000288955, CDC20, CDC20-DT, KDM4A, ENSG00000284989, ST3GAL3, ENSG00000236200, DPH2, TMEM53, ARMH1, RAD54L, DMBX1, STIL, OSBPL9, DHCR24, ENSG00000233203, AC096536.2, JUN,
LOC101926907, ENSG00000290013, NFIA, USP1, DNAI3, C1orf52, HS2ST1, SELENOF, AL356488.2, SCARNA2, SORT1, PSMA5, CYB561D1, RBM15, RBM15-AS1, CTTNBP2NL, LRIG2, LRIG2-DT, MAGI3, DCLRE1B, AP4B1, HIPK1, HIPK1-AS1, DENND2C, TTF2,
CD101-AS1, TRIM45, SRGAP2C, RUMY2, POLR3C, RNF115, LIX1L, PRKAB2, ENSG00000180867, AC242426.2, FALEC, POGZ, GATAD2B, LOC101928059, SLC39A1, AL358472.4, CREB3L4, PBXIP1, FLAD1, ZBTB7B, ENSG00000289103, TRIM46, KRTCAP2, MSTO1, AL353807.2,
UBQLN4, LMNA, SLC25A44, TSACC, CCT3, MEF2D, PIGM, PPOX, ENSG00000290115, TOMM40L, PCP4L1, DUSP12, PBX1, AL356441.1, MPZL1, SLC19A2, Z99572.1, KIFAP3, SUCO, EDEM3, IVNS1ABP, RO60, UCHL5, ASPM, KIF14,
TMEM9, IPO9, IPO9-AS1, TIMM17A, ACTG1P25, ENSG00000291234, SNRPE, PPP1R15B, ENSG00000288934, TMCC2, NUAK2, SLC41A1, ENSG00000286619, SLC30A1, PPP2R5A, LINC02608, DUSP10, MIA3, DISP1, LBR, PYCR2, ENSG00000255835, COQ8A, ZNF678, IBA57,
COG2, TTC13, ARV1, COA6, COA6-AS1, ARID4B, GGPS1, TBCE, LOC124904559, MTR, FH, ZBTB18, ENSG00000289055, ZNF695, ZNF669, ENSG00000286747, ENSG00000290683, ZNF672, LARP4B, WDR37, IDI1, PITRM1, KLF6, ENSG00000288755, NET1,
GDI2, AL596094.1, FBH1, ANKRD16, DHTKD1, MCM10, MINDY3, ARHGAP21, MPP7, ENSG00000282996, ENSG00000289412, ZWINT, LOC124902546, SIRT1, RUFY2, DDX50, TSPAN15, MICU1, MCU, VCL, KAT6B, KIF20B, AL157400.3, KIF11, NOC3L,
ARHGAP19, ARHGAP19-SLIT1, PI4K2A, GOT1, GOT1-DT, SLC25A28, ENSG00000260475, ENTPD7, AL133353.1, HIF1AN, SLF2, AL138762.1, LDB1, GBF1, CUEDC2, ACTR1A, ENSG00000166272, CNNM2, LOC107984265, PDCD11, ATP5MK, SHOC2, BBIP1, NANOS1, LINC03036,
BUB3, PPP2R2D, LRRC27, CHID1, ZNF195, NUP98, PGAP2, TRIM68, RRP8, ILK, AC091564.2, ZNF143, ZNF143-AS1, ZBED5, ZBED5-AS1, GALNT18, FAR1, ENSG00000254791, CYP2R1, NUCB2, ZDHHC13, ELP4, IMMP1L, CAT, RAG1,
TRAF6, ENSG00000280331, API5, PRDM11, PEX16, ARFGAP2, PSMC3, FNBP4, SSRP1, TIMM10, GLYATL1-AS1, ENSG00000255139, TKFC, DDB1, TMEM138, CYB561A3, TMEM216, INCENP, AP002793.1, EEF1G, ENSG00000289562, GANAB, SNORA57, CSKMT, ENSG00000255432,
C11orf98, LBHD1, UQCC3, TTC9C, HNRNPUL2, ZBTB3, STX5, STX5-DT, COX8A, ENSG00000256100, STIP1, ENSG00000289486, PPP1R14B, PPP1R14B-AS1, BAD, GPR137, NRXN2, SF1, ENSG00000269038, ARL2, ARL2-SNX15, SYVN1, TIGD3, ENSG00000289231, PCNX3,
SNX32, CFL1, MUS81, DRAP1, C11orf68, YIF1A, DPP3, ENSG00000255517, ZDHHC24, ACTN3, RBM14, RBM14-RBM4, PC, POLD4, AP003419.2, AIP, CDK2AP2, ENSG00000289343, NDUFS8, GLTC1, DHCR7, DHCR7-DT, ANAPC15, RAB6A, AP002770.1,
PAAF1, COA4, UCP2, AP003717.4, UVRAG, ENSG00000255507, RSF1, AAMDC, INTS4, PCF11, CCDC90B, ENSG00000255234, DLG2, TMEM126B, FZD4, FZD4-DT, CWC15, KDM4D, FAM76B, CEP57, CCDC82, JRKL, MSANTD4, AASDHPPT, KBTBD3,
SLC35F2, RAB39A, NPAT, ATM, EXPH5, DIXDC1, PAFAH1B2, ENSG00000254678, CEP164, AP000892.1, HINFP, DRC12, RNF26, HSPA8, AP000926.2, ZNF202, ENSG00000290080, CCDC15, CCDC15-DT, TMEM218, ENSG00000289631, ENSG00000149557, STT3A, APLP2, IGSF9B,
VPS26B, NCAPD3, ITFG2-AS1, ITFG2, ENSG00000258325, TULP3, FERRY3, RAD51AP1, VAMP1, NCAPD2, MRPL51, CDCA3, USP5, EMG1, PHB2, ENSG00000290146, LPCAT3, WBP11, C12orf60, PPFIBP1, CNTN1, SLC48A1, KANSL2, RND1, LMBR1L,
TROAP, FMNL3, TMBIM6, SMARCD1, COX14, AC074032.1, DAZAP2, SPRYD3, AAAS, SP1, PCBP2, TARBP2, AC023509.3, ATF7, ATF7-NPFF, ATP5MC2, COPZ1, ENSG00000289854, BLOC1S1, ENSG00000258311, ORMDL2, SARNP, DNAJC14, TMEM198B, RAB5B,
SUOX, RNF41, NABP2, CS, ENSG00000257303, STAT2, SPRYD4, ATP5F1B, NACA, NEMP1, DDIT3, LOC128125814, OS9, TSPAN31, CDK4, USP15, MIR6125, CAND1, SAXO6, BBS10, E2F7, EEA1, VEZT, FGD6, NEDD1,
SLC25A3, ACTR6, ENSG00000257489, GOLGA2P5, SCYL2, DEPDC4, WASHC3, HSP90B1, TTC41P, MIR3652, UQCC6, TDG, ENSG00000288744, MTERF2, FICD, LINC01498, UNG, MVK, MMAB, GLTP, AC007834.1, TRAFD1, DDX54, RITA1, DRC10,
TPCN1, SPRING1, RNFT2, TAOK3, CIT, POP5, MLEC, RNF34, LINC02985, RSRC2, KNTC1, MPHOSPH9, MTRFR, KMT5A, TCTN2, ATP6V0A2, SLC15A4, PGAM5, CHFR, ENSG00000236617, MPHOSPH8, ZMYM5, AL355001.2, ZMYM2, MIPEP,
PCOTH, WASF3, LNX2, ENSG00000186184, SLC46A3, ALG5, ENSG00000226519, SMIM2-AS1, COG3, MED4, CAB39L, SETDB2, ATP7B, ALG11, DIAPH3, KLF5, GPR180, DNAJC3, DNAJC3-DT, TMTC4, ENSG00000289594, TPP2, EFNB2, IRS2, ING1,
CHD8, RBM23, ENSG00000237054, PRMT5, PRMT5-DT, ENSG00000280129, EMC9, RABGGTA, AL096870.6, AL096870.8, NFATC4, DORIP1, ENSG00000258633, FKBP3, KLHDC2, RTRAF, TXNDC16, GPR137C, CDKN3, DLGAP5, PPP2R5E, ENSG00000261242, ESR2, AL161756.1, MTHFD1,
ENSG00000234911, AKAP5, FUT8, ENSG00000276116, ACTN1, ACTN1-DT, MAP3K9, MAP3K9-DT, DPF3, ENSG00000133961, COQ6, FAM161B, ALDH6A1, LIN52, NPC2, ISCA2, EIF2B2, ACYP1, TTLL5, ERG28, CIPC, ENSG00000259164, POMT2, GSTZ1, SPTLC2,
STON2, SEL1L, LINC00642, LINC02317, RPS6KA5, TRIP11, ATXN3, GLRX5, SNHG10, CCNK, SETD3, CCDC85C, AL160313.1, WARS1, WDR25, AL118558.3, ENSG00000289482, ZNF839, CINP, TECPR2, RCOR1, EIF5, ENSG00000291313, ZFYVE21, XRCC3,
ATP5MJ, SIVA1, TEDC1, FMN1, LOC105370759, FSIP1, LOC105370941, SRP14, SRP14-DT, BAHD1, OIP5-AS1, EHD4, TTBK2, TP53BP1, FRMD5, SLC28A2-AS1, AC051619.11, CEP152, ENSG00000259700, MAPK6, LEO1, LINC03065, PPIB, PCLAF, ENSG00000259316,
DPP8, DENND4A, GLCE, RPLP1, UACA, STOML1, PML, AC090826.2, CLK3, AC100835.1, SCAMP2, RCN2, TSPAN3, HYKK, STARD5, LOC105370921, SNHG21, AC105339.6, ZSCAN2, ENSG00000176700, ENSG00000291159, KLHL25, DET1, ENSG00000173867, AEN,
ABHD2, AC013565.3, FANCI, TICRR, ZNF774, BLM, CRTC3-AS1, PRC1, TTC23, LRRC28, POLR3K, SNRNP25, MRPL28, RAB40C, RHOT2, JMJD8, RPUSD1, CHTF18, UBE2I, AC120498.9, BAIAP3, TSR3, GNPTG, JPT2, MAPK8IP3,
MSRB1, ZNF598, TRAF7, SNORD60, SNHG19, ENSG00000281010, PGP, CCNF, PDPK1, KCTD5, ENSG00000279901, FLYWCH2, ENSG00000289222, ENSG00000289281, ZNF213, ZNF213-AS1, ZNF174, ZSCAN32, NAA60, ZNF597, NUDT16L1, DNAAF8, ANKS3, ROGDI, ABAT,
HAPSTR1, ATF7IP2, NUBP1, ENSG00000289073, DEXI, RMI2, LOC105371083, ZC3H7A, AC010654.1, RSL1D1, ENSG00000263307, COQ7, COQ7-DT, GDE1, METTL9, CDR2, CDR2-DT, ENSG00000262587, LCMT1P1, LCMT1, LCMT1-AS1, NSMCE1, NSMCE1-DT, KATNIP, GTF3C1,
SGF29, AC020765.2, ATXN2L, AC145285.6, TUFM, SH2B1, AC133550.3, ATP2A1, ATP2A1-AS1, NFATC2IP, KIF22, TBC1D10B, ZNF48, DCTPP1, FBRS, ZNF668, ZNF646, VKORC1, ENSG00000255439, AC074050.2, CLUHP3, KRABD5, ZNF267, VPS35, ORC6,
CYLD, CYLD-AS1, MIR3181, OGFOD1, NUDT21, HERPUD1, RSPRY1, PSME3IP1, CCDC102A, KATNB1, CFAP20, ENSG00000260927, CNOT1, PDP2, MATCAP1, PSKH1, PLA2G15, VPS4A, CYB5B, ZNF19, DHODH, DHX38, TXNL4B, ZFHX3-AS1, LINC01572,
RFWD3, TMPOP2, WDR59, TMEM170A, ENSG00000261717, ENSG00000291051, GABARAPL2, LINC01229, MAFTRR, GCSH, ENSG00000260643, ENSG00000284512, TAF1C, MEAK7, COTL1, GINS2, ZCCHC14, ZCCHC14-DT, MVD, SNAI3-AS1, CDH15, ANKRD11, ENSG00000197912, PRDM7, CTNS,
SHPK, ENSG00000262304, NCBP3, ARRB2, SPAG7, AC004771.4, CAMTA2, AC004771.3, ZNF594, ZNF594-DT, DERL2, MIS12, PIMREG, BACC1, DLG4, EIF5A, EIF4A1, ENSG00000264772, FXR2, PER1, BORCS6, RPL26, ENSG00000263809, ENSG00000288750, SCO1,
ADPRM, ELAC2, HS3ST3B1, SNHG29, ENSG00000277108, MPRIP, AC104024.4, COPS3, DRC3, TOM1L2, GID4, ATPAF2, ALKBH5, LLGL1, MIEF2, B9D1, MAPK7, MAP2K3, TMEM97, POLDIP2, VMA12, ENSG00000258924, PIGS, NUFIP2, CPD,
UTP6, PSMD11, SLFN5, AC022916.1, ENSG00000289211, CDC6, TOP2A, EIF1, JUP, ACLY, NKIRAS2, DNAJC7, RAB5C, ENSG00000267261, ENSG00000267658, STAT3, PSMC3IP, AC067852.5, PLEKHH3, RPL27, BRCA1, NBR2, NBR1, ENSG00000267002, DHX8,
MPP2, TMUB2, ASB16-AS1, ATXN7L3, GRN, FZD2, NMT1, DCAKD, HEXIM1, AC142472.1, HEXIM2, ENSG00000224505, ENSG00000262879, KPNB1, KPNB1-DT, SP2, ENSG00000264920, PNPO, ENSG00000234494, CDK5RAP3, NFE2L1, NFE2L1-DT, SNX11, UBE2Z, ENSG00000248278,
FAM117A, KAT7, PDK2, LRRC59, CACNA1G, MTMR4, ENSG00000289147, PRR11, SKA2, YPEL2, BCAS3, BRIP1, DCAF7, ENSG00000288894, MAP3K3, RPL38, NAT9, SLC38A12, ATP5PD, KCTD2, JPT1, SRP68, UBALD2, PRPSAP1, SEC14L1,
SEPTIN9, TK1, AFMID, CBX8, BAIAP2, BAIAP2-DT, CEP131, TEPSIN, NDUFAF8, RENO1, CCDC137, OXLD1, HGS, ARL16, PCYT2, LRRC45, CENPX, FASN, NARF, NARF-AS2, FOXK2, RAB40B, ENSG00000289945, FN3KRP, ENSG00000263063,
CEP192, ENSG00000266969, ZNF519, SNRPD1, RIOK3, PIK3C3, KATNAL2, SMAD2, ME2, MEX3C, ONECUT2, RELCH, PIGN, VPS4B, RTTN, LOC105372180, CYB5A, CNDP2, ZNF407, ZNF407-AS1, MADCAM1, POLRMT, FGF22, PTBP1, ABCA7,
GPX4, STK11, RPS15, REEP6, PCSK4, PLK5, AC027307.1, TCF3, MKNK2, AP3D1, SLC39A3, ENSG00000267001, SGTA, ZNF555, ZNF57, ZNF77, ENSG00000288906, MFSD12, AC005786.2, CACTIN, DAPK3, ZBTB7A, YJU2, ENSG00000280247, AC011498.1,
HDGFL2, TIPE1, PLIN3, UHRF1, RPL36, VMAC, ENSG00000267314, RFX2, MLLT1, ALKBH7, TRIP10, GPR108, MIR6791, XAB2, PET100, ENSG00000268400, EVI5L, TIMM44, AC010336.8, ELAVL1, ENSG00000289255, KANK3, RAB11B, MIR4999, RAB11B-AS1,
MARCHF2, PIN1, PIN1-DT, MRPL4, TMED1, C19orf38, RAB3D, TMEM205, CCDC159, SWSAP1, AC024575.1, ZNF653, ENSG00000267477, ECSIT, ZNF833P, ENSG00000289985, ZNF823, ZNF441, ZNF700, ENSG00000267179, ZNF44, ZNF563, ZNF799, ENSG00000268744, ZNF443,
ENSG00000268870, ZNF709, ENSG00000269755, ENSG00000196826, ZNF564, TNPO2, GET3, HOOK2, GCDH, CALR, NACC1, YJU2B, C19orf53, AC008686.1, ZSWIM4, DCAF15, RFX1, AC022098.4, PRKACA, ASF1B, ADGRL1-AS1, DDX39A, GIPC1, DNAJB1, TECR,
MIR639, NDUFB7, HACL2, AKAP8, AKAP8L, RAB8A, FAM32A, C19orf44, CALR3, TMEM38A, SMIM7, ENSG00000268790, BABAM1, ENSG00000269307, MRPL34, ABHD8, DDA1, GTPBP3, SLC27A1, FCHO1, RPL18A, MPV17L2, RAB3A, AC005759.1, LSM4,
FKBP8, REX1BD, COPE, DDX49, SUGP2, SLC25A42, GATAD2A, ZNF101, ZNF253, ZNF708, ZNF493, ZNF429, ZNF43, ZNF724, DPY19L3, DPY19L3-DT, ANKRD27, RGS9BP, CEP89, FAAP24, CEBPG, ZNF599, LINC01766, PROSER3, ARHGAP33,
ALKBH6, ENSG00000248101, LOC101927572, WDR62, THAP8, TBCB, POLR2I, TSLIG3C, HNRNPL, SIRT2, NFKBIB, SARS2, MRPS12, PAF1, MED29, SERTAD3, SERTAD3-AS1, COQ8B, SNRPA, ACTMAP, RAB4B, ENSG00000171570, HNRNPUL1, TMEM91, B9D2,
DMAC2, RPS19, ARHGEF1, ATP1A3, ENSG00000285505, ZNF574, ENSG00000289115, CIC, MEGF8, ENSG00000213904, TOMM40, ENSG00000267282, TRAPPC6A, BLOC1S3, ERCC2, ERCC1, FOSB, OPA3, EML2, QPCTL, SNRPD2, ENSG00000267395, DMWD, CCDC61, CCDC8,
DACT3, DACT3-AS1, PRKD2, ARHGAP35, TMEM160, BICRA, BICRA-AS2, SYNGR4, TMEM143, CYTH2, LOC105372430, SPHK2, DBP, SEC1P, FTL, GYS1, RUVBL2, PPFIA3, C19orf73, RPL13A, PRMT1, AP2A1, MED25, AKT1S1, VRK3,
ZNF473, MYH14, KCNC3, ENSG00000268889, ZNF613, PPP2R1A, DNAAF3, LOC124904795, KMT5C, AC020922.4, UBE2S, ISOC2, ZNF628, ENSG00000269859, ZNF787, ZSCAN5A, ZSCAN5A-AS1, ZNF264, ZNF805, ZNF460, ZNF460-AS1, ZNF543, ZNF547, TRAPPC2B, ENSG00000268133,
ZNF548, ENSG00000269533, ZNF17, ZNF772, ENSG00000268163, ENSG00000268266, ZNF419, ENSG00000268107, ZNF550, ZNF416, ZNF134, ZNF211, ZNF776, ZNF552, ENSG00000268750, ZNF587B, ZSCAN18, ZNF274, ZNF8-ERVK3-1, ZNF8-DT, ZNF8, ZNF497, ENSG00000252211, ENSG00000268230, ENSG00000269054,
ZNF837, ZNF584, ENSG00000232098, ZNF324B, ZNF324, RPS7, LOC124907726, ID2, MBOAT2, ENSG00000290023, YWHAQ, KLF11, PDIA6, LRATD1, RAD51AP2, LAPTM4A, ENSG00000223734, ATAD2B, UBXN2A, WDCP, FAM228B, PFN4, ENSG00000276087, SELENOI, ADGRF3,
CENPA, OST4, HNRNPLL, ZFP36L2, PLEKHH2, SRBD1, SOCS5, ENSG00000222005, MSH2, FOXN2, LOC105374593, SANBR, XPO1, FAM161A, ENSG00000289247, EHBP1, UGP2, ENSG00000289943, CEP68, LINC02245, ACTR2, ENSG00000273763, GFPT1, MXD1, TEX261,
LOC105374796, ENSG00000258881, PAIP2B, PRADC1, CCT7, TPRKB, BOLA3, BOLA3-DT, MTHFD2, AC073263.2, MOGS, AC005041.5, PCGF1, SEMA4F, KDM3A, EIF2AK3, EIF2AK3-DT, STARD7, ENSG00000204685, ARID5A, LMAN2L, CNNM3, ENSG00000289135, ANKRD39, COX5B,
ACTR1B, LOC124900516, TXNDC9, EIF5B, BCL2L11, ZC3H6, CKAP2L, DDX18, RALB, ERCC3, AC068282.1, SAP130, R3HDM1, ZRANB3, ARL6IP6, PRPF40A, PKP4, CCDC148, DCAF17, METTL8, SP3, ENSG00000289296, GPR155, ENSG00000226853, ATF2,
MIR933, AC096649.1, ENSG00000237298, WDR75, ENSG00000288866, PMS1, ORMDL1, HIBCH, GLS, ORC2, ENSG00000183308, FZD7, AC069148.1, FAM117B, KLF7, MIR7845, RPE, AAMP, PNKD, BCS1L, ZNF142, CDK5R2, ANKZF1, ATG9A, DNPEP,
STK11IP, PSMD1, PTMA, COPS7B, ATG16L1, HJURP, UBE2F, UBE2F-SCLY, SCLY, PER2, ENSG00000283635, HDAC4, HDAC4-AS1, COPS9, PPP1R7, PASK, HDLBP, SEPTIN2, FARP2, PANK2, ENSG00000229539, PCNA, RRBP1, SNX5, MGME1,
SMIM26, ENSG00000284776, NXT1, ENSG00000234832, LINC01431, BCL2L1, TPX2, ENSG00000289492, DNMT3B, E2F1, ENSG00000235214, EIF6, PHF20, MROH8, RPN2, SNHG11, PLCG1, PLCG1-AS1, CHD6, SYS1, SYS1-DBNDD2, ZSWIM1, PCIF1, AL162458.1, ELMO2,
CSE1L, CSE1L-DT, SLC9A8, PTPN1, GNAS-AS1, ENSG00000274491, ENSG00000275069, ATP5F1E, ENSG00000289837, FAM217B, ENSG00000130703, ADRM1, DIDO1, NKAIN4, ARFGAP1, TPD52L2, ENSG00000268858, ENSG00000290226, SOD1, ENSG00000234509, GART, SON, ITSN1, CRYZL1, DYRK1A,
AP001437.1, AP001437.2, PSMG1, AF129408.1, HMGN1, RSPH1, RSPH1-DT, PKNOX1, PCBP3, C21orf58, PCNT, BCL2L13, ATP6V1E1, UFD1-AS1, C22orf39, UFD1, CDC45, ARVCF, TANGO2, DGCR8, TRMT2A, RANBP1, ZDHHC8, THAP7, THAP7-AS1,
LRRC74B, ENSG00000206145, ENSG00000290799, YDJC, SDF2L1, LOC107985532, MIR301B, YPEL1, GNAZ, SNRPD3, GUCD1, GGT1, HSCB, CHEK2, THOC5, NF2, MORC2, TUG1, DRG1, PRR14L, DEPDC5, TOM1, AL008635.1, MCM5, MYH9,
MYH9-DT, IFT27, GGA1, PDXP-DT, PDXP, TRIOBP, ANKRD54, MIR658, GTPBP1, SUN2, DNAL4, ATF4, RPS19BP1, TNRC6B, ENSG00000261202, ADSL, ENSG00000284431, MRTFA, RBX1, L3MBTL2, ACO2, CCDC134, CENPM, PACSIN2, SCUBE1,
TBC1D22A, TRCR1, ALG12, CRELD2, SELENOO, TRABD-AS1, CRBN, THUMPD3-AS1, MTMR14, OGG1, RPUSD3, ATG7, HDAC11, HDAC11-AS1, NR2C2, FGD5-AS1, HACL1, BTD, TOP2B, MIR4442, STT3B, ENSG00000288926, MLH1, EPM2AIP1, ACAA1,
OXSR1, SLC25A38, AC104850.2, RPSA, EIF1B, ENTPD3-AS1, ENSG00000223797, ZNF621, VIPR1, ANO10, ENSG00000186448, ENSG00000233509, ZNF502, LZTFL1, AC099782.2, CCDC12, DHX30, MAP4, CDC25A, CCDC51, TMA7, WDR6, DALRD3, NDUFAF3, QARS1,
TRAIP, MIR5787, GNAI2, TUSC2, CISH, MAPKAPK3, MANF, ENSG00000288988, PARP3, RRP9, DUSP7, NT5DC2, APPL1, HESX1, FHIT, PSMD6, LRIG1, CADM2, CGGBP1, ZNF654, ARL13B, PROS1, DCBLD2, AC091212.1, TMEM45A,
TRMT10C, CBLB, ENSG00000288848, USF3, ZBTB20, AC026341.1, ENSG00000288896, TIMMDC1, ENSG00000272662, POLQ, GOLGB1, ENSG00000288868, WDR5B, ENSG00000242531, WDR5B-DT, TPRA1, RUVBL1, NUDT16, NUDT16-DT, PCCB, NCK1, NCK1-DT, XRN1, CHST2, HLTF,
HLTF-AS1, RNF13, SSR3, GOLIM4, AC069243.1, ECT2, ACTL6A, MAP3K13, ETV5, DNAJB11, TBCCD1, LINC01972, LINC01968, ACAP2, PCYT1A, RNF168, RUBCN, ZNF721, ABCA11P, PCGF3-AS1, MAEA, TACC3, TMEM129, RNF4, HTT,
HTT-AS, JAKMIP1-DT, KIAA0232, TADA2B, CFAP184, ZCCHC4, FRYL, DCUN1D4, HNRNPD, ENSG00000272677, SEC31A, THAP9, THAP9-AS1, PPM1K, PPM1K-DT, HERC3, PPP3CA, PPP3CA-DT, AP1AR, ENSG00000260526, METTL14, METTL14-DT, BBS12, ENSG00000224786, SCOC,
ENSG00000196951, TMEM184C, ENSG00000251298, NR3C2, RPS3A, GUCY1B1, RAPGEF2, MSMO1, HMGB2, ENSG00000288728, TRAPPC11, RWDD4, MTRR, FASTKD3, LINC02226, MIR4458HG, AC091965.1, OTULINL, GUSBP1, C5orf22, DROSHA, TARS1, ENSG00000249572, RAD1, BRIX1,
WDR70, HMGCS1, TMEM267, AC114956.3, C5orf34, AC114956.1, IL6ST, IL6ST-DT, HMGCR, AC008897.2, XRCC4, TMEM167A, CETN3, CETN3-AS1, PJA2, STARD4, STARD4-AS1, DMXL1, ENSG00000249494, CEP120, MARCHF3, DDX46, HNRNPA0, CDC25C, ETF1,
ENSG00000289155, PURA, IK, NDUFA2, MIR3655, RBM27, RBM27-POU4F3, TCERG1, PCYOX1L, ENSG00000253618, SLC26A2, RBM22, TNIP1, ENSG00000289970, GM2A, ATOX1, SAP30L, SAP30L-AS1, FAXDC2, THG1L, PWWP2A, PTTG1, CCNG1, ENSG00000254186, MAT2B,
RARS1, ERGIC1, CREBRF, GRK6, HNRNPAB, CANX, MAML1, MRNIP, MRNIP-DT, MAPK9, MAPK9-DT, ZFP62, TRIM41, RIOK1, CAGE1, BMP6, PAK1IP1, C6orf52, NOL7, ENSG00000261071, MYLIP, E2F3, GMNN, H4C1, ZKSCAN3,
BAK1, FKBP5, MAPK14, BRPF3, ENSG00000246982, PPIL1, KIF6, BYSL, MED20, ENSG00000288721, CCND3, CNPY3, ENSG00000287825, PPP2R5D, PPP2R5D-DT, MRPL2, KLC4, SLC35B2, MCM3, ENSG00000216775, LOC730101, LINC00680, LOC101927293, ENSG00000283352, PTP4A1,
AL135905.1, LOC128125822, KHDC1, LCA5, AL391840.3, TTK, BCKDHB, IBTK, TBX18, ENSG00000111850, SLC35A1, ORC3, RARS2, MDN1, CASP8AP2, POU3F2, MTRES1, SESN1, FIG4, AK9, CDK19, AMD1, FYN, FYN-DT, RSPH4A,
NUS1, ENSG00000289372, MAN1A1, AL078600.1, HSF2, TBPL1, LOC128092253, MTFR2, CCDC28A, CCDC28A-AS1, SF3B5, FBXO5, AL080276.2, SCAF8, TFB1M, SOD2, ACAT2, SOD2-OT1, MPC1, ENSG00000261420, RPS6KA2, PSMB1, TBP, SUN1, GET4,
CHLSN, ZFAND2A, ZFAND2A-DT, MICALL2, ENSG00000225981, INTS1, TTYH3, GNA12, AP5Z1, AIMP2, PMS2, ZNF316, RPA3, UMAD1, ENSG00000283549, GLCCI1, PHF14, ARL4A, HYCC1, OSBPL3, HIBADH, FKBP14, GGCT, STARD3NL, PSMA2,
MRPL32, ENSG00000256646, POLM, POLD2, OGDH, PPIA, H2AZ2, H2AZ2-DT, SEC61G, SEC61G-DT, CHCHD2, ZNF736, ZNF680, ZNF138, ZNF273, ERV3-1, ZNF92, CCT6P1, LINC03006, CCT6A2P, ASL, KCTD7, ENSG00000284461, TYW1, TYW1B,
BAZ1B, BUD23, DNAJC30, METTL27, GTF2I, HIP1, TMEM120A, CCDC146, ENSG00000214439, ENSG00000291121, PTPN12, RSBN1L, APTR, PHTF2, TMEM60, CROT, TP53TG1, ENSG00000273623, ENSG00000276185, MTERF1, LOC112267986, PEX1, RBM48, LMTK2, TECPR1,
ZNF789, ZNF394, ZKSCAN5, ZSCAN21, MCM7, AP4M1, LAMTOR4, ENSG00000288976, STAG3, GPC2, AGFG2, LRCH4, FBXO24, FIS1, FAM185A, AC105052.5, ORC5, ENSG00000228393, HBP1, SAMTOR, FAM3C, IQUB, SND1, ENSG00000240790, CALU,
TSPAN33, STRIP2, ZC3HC1, COPG2, AC234644.2, CHCHD3, RNU6-92P, EXOC4, CREB3L2, TRIM24, LUC7L2, AC083880.1, TCAF1, PDIA4, ZNF398, ZNF425, RN7SL521P, ZNF767P, ZNF775, ABCB8, RHEB, LINC01003, NOM1, MNX1, ENSG00000243479,
SLC25A37, KCTD9, CDCA2, BNIP3L, SDAD1P1, TRIM35, PTK2B, ESCO2, RNU6-1276P, PLPBP, BAG4, LSM1, FNTA, TGS1, TMEM68, RPS20, SNORD54, ENSG00000253603, CSPP1, COPS5, HEY1, LINC01607, RBIS, OTUD6B, OTUD6B-AS1,
VIRMA, VIRMA-DT, YWHAZ, AZIN1, ENSG00000289653, EXT1, LYNX1, LYNX1-SLURP2, ZFP41, ENSG00000264668, GLI4, ZNF696, ENSG00000272172, RHPN1, RHPN1-AS1, MAFA, SHARPIN, MAF1, HGH1, MROH1, SLC52A2, FBXL6, ZFTRAF1, AC084125.1, SLC33A2,
ZNF34, ZNF517, ZNF7, ZNF250, ZNF16, ZNF252P-AS1, ZNF252P, SMARCA2, PLPP6, RCL1, RPS6, IFT74, IFT74-AS1, DNAJA1, APTX, AQP3, NOL6, NUDT2, KIF24, IL11RA, DNAJB5, DNAJB5-DT, VCP, STOML2, CREB3,
TLN1, MIR6853, TMEM8B, HINT2, FAM221B, ENSG00000285645, CLTA, ABHD17B, C9orf85, HNRNPK, RMI1, SECISBP2, BICD2, MIRLET7A1HG, ZNF367, HABP4, TSTD2, NCBP1, PGAP4, RNF20, INIP, AL138895.1, TRIM32, ASTN2, MEGF9,
CNTRL, RABGAP1, ENSG00000286718, PSMB7, SCAI, HSPA5, HSPA5-DT, ENSG00000229582, ZBTB43, RALGPS1, SLC2A8, TTC16, PTRH1, PIP5KL1, EEIG1, SLC25A25, NAIF1, CIZ1, ZDHHC12, ENSG00000223478, DOLPP1, AL592211.2, IER5L, ABL1, LOC128092248,
ENSG00000289000, GTF3C5, LOC105376306, RNU6ATAC, MRPS2, PIERCE1, DNLZ, SNAPC4, PHPT1, ENSG00000288873, EDF1, TPRN, TUBB4B, DPH7, HCCS, HCCS-DT, PIGA, SCML1, CDKL5, PDHA1, ATP6AP2, KDM6A, RP2, NDUFB11, RBM10,
CDK16, ELK1, UXT, UXT-AS1, EBP, ENSG00000286268, WAS, AC231533.1, HDAC6, PQBP1, TIMM17B, OTUD5, ENSG00000288908, RNU6-722P, PPP1R3F, FAM156A, KANTR, AL591212.1, GNL3L, RRAGB, ARHGEF9, LOC128031833, AMER1, AL356317.2, LAS1L,
EDA, NONO, UPRT, PGK1, BTK, RPL36A, RPL36A-HNRNPH2, GLA, HNRNPH2, DNAAF6, NUP62CL, AMOT, C1GALT1C1, MOSPD1, ZNF449, ZNF75D, RBMX, NSDHL, CETN2, TREX2, HAUS7, IDH3G, SSR4, MECP2, ATP6AP1,
ATP6AP1-DT, MPP1, VBP1, NOC2L, ISG15, LOC100288175, C1orf159, SDF4, B3GALT6, INTS11, CPTP, ATAD3B, ATAD3A, MIB2, AL691432.2, TMEM52, FAAP20, MORN1, RER1, PEX10, MEGF6, WRAP73, GFOD3P, SMIM1, CEP104,
DFFB, LINC01134, RPL22, ACOT7, AL031848.2, KLHL21, PHF13, VAMP3, ERRFI1, ENSG00000238290, SPSB1, LINC02606, SLC25A33, TMEM201, PIK3CD-AS2, CTNNBIP1, LZIC, NMNAT1, AL357140.2, UBE4B, DFFA, EXOSC10, ENSG00000230337, UBIAD1, MAD2L2,
AGTRAP, MTHFR, CLCN6, RNU5E-1, AL021155.5, RNU5E-4P, KIAA2013, PLOD1, MFN2, AL096840.2, DHRS3, ENSG00000288927, PDPN, EFHD2, LOC124903852, ENSG00000235084, ENSG00000237301, DDI2, ZBTB17, ENSG00000291077, CPLANE2, FBXO42, SZRD1, RCC2, ENSG00000290096,
IFFO2, UBR4, EMC1-AS1, MRTO4, EMC1, SLC66A1, AKR7A2, CAPZB, SH2D5, AL663074.1, HP1BP3, ECE1, CDC42, ENSG00000285752, ZBTB40, LUZP1, ZNF436, ZNF436-AS1, ASAP3, RPL11, ELOA, GALE, HMGCL, FUCA1, PNRC2,
IFNLR1, SRRM1, CLIC4, RUNX3, SYF2, AL031432.4, ENSG00000284657, RSRP1, AL031432.3, MAN1C1, MTFR1L, AL020996.1, AUNIP, AL033528.2, STMN1, MIR3917, PAFAH2, PDIK1L, SH3BGRL3, DHDDS, HMGN2, ENSG00000289452, PIGV, TRNP1, TMEM222,
GPR3, WASF2, IFI6, STX12, AL020997.2, RPA2, XKR8, AL512288.1, ATP5IF1, ENSG00000290123, SESN2, TAF12, ENSG00000229388, AL360012.1, RNU11, TMEM200B, SRSF4, MECR, MATN1-AS1, PEF1, ENSG00000235790, AC114488.3, SPOCD1, PTP4A2, LOC128031832,
KHDRBS1, TMEM39B, AL445248.1, TXLNA, IQCC, ENSG00000224066, EIF3I, TMEM234, MARCKSL1, AL109945.1, NHSL3, S100PBP, YARS1, RNF19B, AZIN2, TRIM62, PHC2, TMEM35B, ENSG00000284773, ZMYM6, ZMYM1, ENSG00000271741, ZMYM4, NCDN, KIAA0319L,
AGO3, MAP7D1, THRAP3, MNMIP1, EVA1B, OSCP1, MRPS15, ZC3H12A, LITATS1, SNIP1, YRDC, C1orf122, MYCBP, ENSG00000273637, PABPC4, PPIE, MFSD2A, CAP1, ZMPSTE24, ENSG00000259943, SMAP2, ZFP69, EXO5, ENSG00000238287, RIMS3,
NFYC, ENSG00000272145, CITED4, ENSG00000204060, ENSG00000287587, FOXJ3, CCDC30, PPIH, P3H1, C1orf50, ENSG00000283580, ERMAP, SVBP, SLC2A1, CFAP144, MED8, SZT2, IPO13, ENSG00000288573, ATP6V0B, ENSG00000285649, CCDC24, SLC6A9, ERI3, KIF2C,
PTCH2, ENSG00000226499, EIF2B3, UROD, HECTD3, LINC01144, TOE1, MUTYH, TESK2, ENSG00000288208, PRDX1, AKR1A1, NASP, ENSG00000289407, GPBP1L1, TMEM69, KLHL27, PIK3R3, POMGNT1, LURAP1, NSUN4, MKNK1, FOXD2, SPATA6, CDKN2C,
FAF1, ENSG00000290102, RNF11, NRDC, BTF3L4, CC2D1B, ORC1, PRPF38A, COA7, ZYG11B, CPT2, CZIB, CZIB-DT, MAGOH, MAGOH-DT, GLIS1, NDC1, YIPF1, IFT25, LRRC42, TCEANC2, TMEM59, MIR4781, MRPL37, CYB5R5,
SSBP3, TTC4, PARS2, MYSM1, HSD52, FGGY, HOOK1, PATJ, ENSG00000271200, ATG4C, LINC00466, DNAI4, MIER1, ENSG00000289394, GADD45A, DEPDC1, DEPDC1-AS1, SRSF11, ANKRD13C, ANKRD13C-DT, CTH, ZRANB2, ZRANB2-DT, ACADM, ENSG00000230863,
ZZZ3, USP33, FUBP1, SPATA1, GNG5, CTBS, ENSG00000284882, SSX2IP, SYDE2, ENSG00000223653, BCL10, SH3GLB1, CLCA4-AS1, PKN2, PKN2-AS1, KYAT3, RBMXL1, LRRC8B, LRRC8D, ENSG00000272931, ZNF326, ENSG00000228175, BARHL2, HFM1, TGFBR3,
BTBD8, RPAP2, GLMN, GFI1, EVI5, RPL5, MTF2, TMED5, CCDC18, F3, ENSG00000288736, CNN3, ENSG00000235501, RWDD3, RWDD3-DT, SNX7, ENSG00000280040, AGL, SLC35A3, AC118553.1, ENSG00000283761, TRMT13, SASS6, DBT, ENSG00000230287,
CDC14A, EXTL2, RNPC3, RNPC3-DT, PRMT6, EEIG2, STXBP3, GPSM2, CLCC1, WDR47, TMEM167B, TMEM167B-DT, SARS1, PSRC1, AMPD2, AHCYL1, LRIF1, AL360270.3, CIMAP3, WDR77, ATP5PB, RAP1A, DDX20, LOC101928718, PPM1J,
ENSG00000261595, SLC16A1, ENSG00000226419, TRIM33, BCAS2, NRAS, MAN1A2, TENT5C, TENT5C-DT, WDR3, GDAP2, RNVU1-23, RNVU1-15, RNVU1-14, AC245014.3, PIAS3, ANKRD35, PEX11B, GNRHR2, LIX1L-AS1, RBM8A, ENSG00000280778, ENSG00000289565, POLR3GL, ANKRD34A,
TXNIP, ACP6, RNVU1-21, MIR5087, H2AC20, H2BC21, BOLA1, SF3B4, OTUD7B, VPS45, ENSG00000285184, ANP32E, APH1A, C1orf54, CIART, ENSG00000289041, PRPF3, RPRD2, MCL1, ARNT, SETDB1, PRUNE1, MINDY1, CDC42SE1, GABPB2
